# negative regulation of cell size (GO:0045792)

Organism: Drosophila melanogaster
Source: FlyEnrichr library GO Biological Process GeneRIF
Set type: genes linked to the term through PubMed papers that mention both

Genes (23):
- mTor (mechanistic Target of rapamycin)
- hpo (hippo)
- sd (scalloped)
- Ptp4E (Protein tyrosine phosphatase 4E)
- smp-30 (Senescence marker protein-30)
- Sik3 (Salt-inducible kinase 3)
- Sesn (Sestrin)
- vg (vestigial)
- Sik2 (Salt-inducible kinase 2)
- Ptp10D (Protein tyrosine phosphatase 10D)
- myo (myoglianin)
- Act88F (Actin 88F)
- Pkn (Protein kinase N)
- E2f1 (E2F transcription factor 1)
- larp (La related protein)
- tow (target of wingless)
- Akt (Akt kinase)
- yki (yorkie)
- LIMK1 (LIM domain kinase 1)
- Myc (Myc)
- lnr (lingerer on 2L)
- AGO1 (Argonaute-1)
- Cf2 (Chorion factor 2)
